Measles
Mus musculus, miEAA, KEGG mature

microRNAs (266):
mmu-let-7a-5p, mmu-let-7b-5p, mmu-let-7c-5p, mmu-let-7d-5p, mmu-let-7e-5p, mmu-let-7f-5p, mmu-let-7g-5p, mmu-let-7i-5p, mmu-miR-101a-3p, mmu-miR-103-3p, mmu-miR-106a-5p, mmu-miR-106b-5p, mmu-miR-107-3p, mmu-miR-10a-5p, mmu-miR-10b-5p, mmu-miR-1187, mmu-miR-1192, mmu-miR-1195, mmu-miR-1198-5p, mmu-miR-1199-5p, mmu-miR-122-5p, mmu-miR-124-3p, mmu-miR-125a-5p, mmu-miR-125b-5p, mmu-miR-126a-3p,
mmu-miR-129-1-3p, mmu-miR-129-2-3p, mmu-miR-129-5p, mmu-miR-1306-5p, mmu-miR-133a-3p, mmu-miR-134-5p, mmu-miR-135a-2-3p, mmu-miR-136-5p, mmu-miR-138-5p, mmu-miR-139-5p, mmu-miR-142a-3p, mmu-miR-142a-5p, mmu-miR-143-3p, mmu-miR-144-3p, mmu-miR-145a-5p, mmu-miR-146a-3p, mmu-miR-146a-5p, mmu-miR-146b-5p, mmu-miR-148a-3p, mmu-miR-149-5p, mmu-miR-150-5p, mmu-miR-155-5p, mmu-miR-15a-5p, mmu-miR-16-5p, mmu-miR-17-5p,
mmu-miR-181a-5p, mmu-miR-181b-5p, mmu-miR-182-5p, mmu-miR-1839-5p, mmu-miR-188-3p, mmu-miR-1894-3p, mmu-miR-1894-5p, mmu-miR-1896, mmu-miR-1897-3p, mmu-miR-1897-5p, mmu-miR-1904, mmu-miR-194-5p, mmu-miR-1953, mmu-miR-1955-3p, mmu-miR-195a-5p, mmu-miR-1961, mmu-miR-1969, mmu-miR-196a-5p, mmu-miR-196b-5p, mmu-miR-199a-3p, mmu-miR-19b-3p, mmu-miR-1a-3p, mmu-miR-1b-5p, mmu-miR-200b-3p, mmu-miR-200c-3p,
mmu-miR-202-3p, mmu-miR-203-3p, mmu-miR-204-5p, mmu-miR-205-5p, mmu-miR-206-3p, mmu-miR-208a-3p, mmu-miR-208a-5p, mmu-miR-208b-3p, mmu-miR-20a-5p, mmu-miR-20b-5p, mmu-miR-210-3p, mmu-miR-214-3p, mmu-miR-216a-5p, mmu-miR-216b-5p, mmu-miR-217-5p, mmu-miR-21a-5p, mmu-miR-221-3p, mmu-miR-222-3p, mmu-miR-223-3p, mmu-miR-23a-3p, mmu-miR-23b-3p, mmu-miR-24-3p, mmu-miR-26a-5p, mmu-miR-27a-3p, mmu-miR-27b-3p,
mmu-miR-291b-3p, mmu-miR-297a-5p, mmu-miR-297b-3p, mmu-miR-297b-5p, mmu-miR-297c-5p, mmu-miR-298-5p, mmu-miR-29a-3p, mmu-miR-29b-1-5p, mmu-miR-29b-3p, mmu-miR-29c-3p, mmu-miR-300-3p, mmu-miR-301b-3p, mmu-miR-302a-3p, mmu-miR-3057-3p, mmu-miR-3058-5p, mmu-miR-3064-5p, mmu-miR-3068-5p, mmu-miR-3075-5p, mmu-miR-3077-3p, mmu-miR-3079-5p, mmu-miR-3082-3p, mmu-miR-3082-5p, mmu-miR-3085-3p, mmu-miR-3087-3p, mmu-miR-3089-5p,
mmu-miR-3095-5p, mmu-miR-3097-3p, mmu-miR-3097-5p, mmu-miR-3098-3p, mmu-miR-30a-5p, mmu-miR-30c-5p, mmu-miR-30e-5p, mmu-miR-31-5p, mmu-miR-3100-5p, mmu-miR-3102-3p, mmu-miR-3104-5p, mmu-miR-3105-3p, mmu-miR-3106-5p, mmu-miR-3108-5p, mmu-miR-3110-5p, mmu-miR-324-3p, mmu-miR-326-3p, mmu-miR-329-3p, mmu-miR-330-5p, mmu-miR-331-5p, mmu-miR-339-5p, mmu-miR-340-5p, mmu-miR-342-3p, mmu-miR-342-5p, mmu-miR-344-3p,
mmu-miR-344d-3p, mmu-miR-344e-3p, mmu-miR-344f-3p, mmu-miR-3471, mmu-miR-3473c, mmu-miR-3473d, mmu-miR-3475-3p, mmu-miR-34a-5p, mmu-miR-34b-5p, mmu-miR-350-3p, mmu-miR-351-5p, mmu-miR-3572-3p, mmu-miR-362-3p, mmu-miR-362-5p, mmu-miR-367-3p, mmu-miR-376b-3p, mmu-miR-377-3p, mmu-miR-381-3p, mmu-miR-3969, mmu-miR-410-3p, mmu-miR-410-5p, mmu-miR-425-5p, mmu-miR-429-3p, mmu-miR-434-3p, mmu-miR-449a-5p,
mmu-miR-450b-3p, mmu-miR-450b-5p, mmu-miR-451a, mmu-miR-455-3p, mmu-miR-466a-3p, mmu-miR-466a-5p, mmu-miR-466b-3p, mmu-miR-466c-3p, mmu-miR-466d-3p, mmu-miR-466d-5p, mmu-miR-466e-3p, mmu-miR-466e-5p, mmu-miR-466f, mmu-miR-466f-3p, mmu-miR-466f-5p, mmu-miR-466g, mmu-miR-466h-3p, mmu-miR-466h-5p, mmu-miR-466i-3p, mmu-miR-466i-5p, mmu-miR-466j, mmu-miR-466k, mmu-miR-466l-3p, mmu-miR-466l-5p, mmu-miR-466m-3p,
mmu-miR-466m-5p, mmu-miR-466n-3p, mmu-miR-466n-5p, mmu-miR-466o-3p, mmu-miR-466p-3p, mmu-miR-466p-5p, mmu-miR-466q, mmu-miR-467a-5p, mmu-miR-467f, mmu-miR-467g, mmu-miR-489-3p, mmu-miR-491-5p, mmu-miR-495-3p, mmu-miR-497a-5p, mmu-miR-499-5p, mmu-miR-503-5p, mmu-miR-505-5p, mmu-miR-509-5p, mmu-miR-5098, mmu-miR-5101, mmu-miR-511-3p, mmu-miR-5110, mmu-miR-5113, mmu-miR-5114, mmu-miR-5119,
mmu-miR-5124a, mmu-miR-5125, mmu-miR-5127, mmu-miR-5128, mmu-miR-5133, mmu-miR-5135, mmu-miR-539-3p, mmu-miR-540-3p, mmu-miR-541-5p, mmu-miR-544-5p, mmu-miR-546, mmu-miR-665-3p, mmu-miR-669b-5p, mmu-miR-669c-3p, mmu-miR-669f-3p, mmu-miR-669h-3p, mmu-miR-669k-3p, mmu-miR-669m-3p, mmu-miR-669m-5p, mmu-miR-673-5p, mmu-miR-674-5p, mmu-miR-675-3p, mmu-miR-692, mmu-miR-695, mmu-miR-697,
mmu-miR-706, mmu-miR-709, mmu-miR-712-5p, mmu-miR-717, mmu-miR-743a-3p, mmu-miR-743b-3p, mmu-miR-758-3p, mmu-miR-759, mmu-miR-7b-5p, mmu-miR-873a-5p, mmu-miR-875-5p, mmu-miR-876-5p, mmu-miR-878-5p, mmu-miR-9-5p, mmu-miR-93-5p, mmu-miR-98-5p
